Organism: Homo sapiens
Source: Harmonizome dataset Roadmap Epigenomics Histone Modification Site Profiles
Set type: histone modification site profile
Association: gene-histone modification site profile associations by modification of histone near gene in cell or tissue
Measurement: histone DNA-binding by ChIP-seq

Genes (779):
A4GALT, AADAC, ACADL, ACP5, ACP7, ACTL9, ADAM30, ADAM8, ADAMTS14, ADAMTS16, ADAMTS18, ADAMTS2, ADAMTS3, ADAMTS5, ADAMTS7, ADAMTS9-AS2, ADAMTSL3, ADGRD1, ADGRE1, ADGRG6, ADGRG7, ADGRL4, AK5, AKAIN1, ALK,
ALOX15, ALPL, AMER3, ANK1, ANK3, ANKFN1, ANKK1, ANKLE1, ANKRD18DP, ANKRD30B, ANKRD33B, ANKRD34B, ANKRD36BP2, ANKRD55, ANKS4B, AP1M2, APBB1IP, APOE, AQP5, ARHGAP6, ARHGEF16, ARL5C, ART5, ASCL2, ASIC2,
ASTN1, ATP11C, ATP8A2, ATRNL1, ATXN8OS, AVPR1A, B3GALT5-AS1, B3GNT4, B4GALNT3, B4GALT6, BCL2L10, BCL6B, BEGAIN, BNC2, BPIFB1, BPIFB2, BTN1A1, C11orf87, C12orf56, C3orf70, C3orf80, C6orf141, CACNA1A, CACNA2D3, CADM3,
CALCB, CAMK2B, CAMKV, CAMSAP3, CAPN6, CARD11, CASK, CASKIN1, CAV1, CBLC, CCDC170, CCDC60, CCDC63, CCKBR, CCL1, CCL16, CCL7, CCN4, CCR2, CCR7, CD207, CD209, CD3G, CD48, CD70,
CDA, CDH1, CDK5R2, CEACAM3, CEACAM4, CELF3, CELSR1, CEMIP, CERKL, CFAP74, CFTR, CGREF1, CHAD, CHMP4C, CHRDL2, CHRNA5, CHST13, CHST3, CHST4, CHST9, CIB4, CIMIP4, CLDN18, CLDN4, CLDN7,
CLEC2L, CLEC3A, CLXN, CMKLR2, CMTM8, CNN1, COL16A1, COL1A1, COL1A2, COL24A1, COL6A5, COL9A1, COL9A2, COL9A3, CPAMD8, CPNE4, CPVL, CPXM1, CRACDL, CRB3, CRX, CRYGB, CSMD1, CST1, CST11,
CST4, CST5, CST6, CST9, CTAGE1, CTSG, CXCL9, CXCR1, CYP1B1, CYP2S1, CYP4F22, CYYR1, DCAF8L1, DDAH1, DEGS2, DGCR5, DIPK1B, DKKL1, DLGAP1, DMBT1, DMRT2, DNAH14, DNAH8, DOC2A, DOCK2,
DOCK8-AS1, DOK6, DOK7, DPEP3, DPP4, DPYSL3, DPYSL5, DRD3, DRD4, DSG2, E2F8, ECE1, EDA2R, EDIL3, EDNRA, EMB, EMX2, ENTREP2, EPDR1, EPHB4, EPO, EPS8L1, EREG, ESX1, ETNPPL,
EXPH5, EYA1, F2R, F2RL1, F5, FABP1, FAM111B, FAM131B, FAM138D, FAM167A, FAM170B, FAM184B, FAM201A, FAM241B, FAM3D, FARP1, FAT2, FBN3, FBXL16, FBXO41, FCGBP, FCMR, FERMT1, FEZF2, FFAR2,
FFAR4, FGD3, FGD5, FGF14, FGF4, FGFBP1, FIGN, FLNC, FLT4, FMN1, FMN2, FOXB1, FOXL2, FOXL2NB, FOXS1, FRMD3, G6PC1, GAB3, GABRA2, GABRA4, GABRG2, GABRR3, GALNT8, GALP, GALR3,
GASK1A, GCKR, GCM2, GCSAM, GFRA3, GGTA1P, GIP, GIPC3, GJA10, GJA4, GJB2, GJB3, GJD3, GLDC, GLP1R, GLT1D1, GNG13, GNG4, GPR101, GPR162, GPR27, GPR50, GPRC5A, GREB1L, GREP1,
GRHL3, GRIN1, GRIN3B, GRK1, GRM6, GRM7, GRXCR2, GSDMD, GYPC, GZMB, H2AC11, H2AC12, H2AC13, H2BC10, H2BC11, H2BC12, H2BC3, H3C12, H4C7, HAND1, HCG4, HCK, HCN2, HCN4, HCRTR1,
HES4, HLA-DPB2, HMCN1, HMGB4, HOXD9, HPSE, HRG, HS3ST1, HS3ST2, ICAM5, ICOSLG, IFNA6, IGF2, IGLL5, IKZF3, IL38, IL7, INSC, IRGM, IRS4, IRX4, ISLR2, ISM2, JAG2, JHY,
KANK1, KCNA2, KCND3, KCNE4, KCNF1, KCNG2, KCNG4, KCNH4, KCNH7, KCNH8, KCNIP4, KCNJ3, KCNK5, KCNK9, KCNMB2, KCNN2, KCNV1, KCP, KDR, KIF17, KIF26A, KIR2DL3, KLHDC7B, KLHL14, KLHL31,
KLHL40, KLK1, KRT28, KRTAP15-1, KRTAP2-1, KRTAP3-2, KRTAP4-1, KRTAP4-11, KRTAP9-3, LAYN, LCE1A, LCE3D, LDAF1, LELP1, LEP, LGI2, LGR5, LHFPL3, LILRB4, LINC00229, LINC00272, LINC00336, LINC00474, LINC01548, LINC02875,
LINC02915, LINGO1, LMF1, LMO1, LMO3, LOC100128531, LOC100132111, LOC100133461, LOC100288974, LOC283038, LOC283731, LOC284395, LOC286059, LOC341056, LOC440461, LOC644145, LOC646268, LOC646862, LOC646999, LOC648987, LOC653486, LOC728989, LOXL2, LOXL4, LPAR4,
LRP2, LRRC15, LRRC18, LRRC25, LRRC32, LRRC38, LRRFIP1, LRRN4, LYN, LYPD3, LYPD4, LYPD5, MAGEA11, MAGIX, MAL, MAL2, MALL, MARK2P9, MAST4, MATK, MATN3, MATN4, MCF2L, MCF2L-AS1, MEOX2,
METTL21C, MFNG, MGAT5B, MGST1, MIR106A, MIR1197, MIR124-1, MIR1253, MIR1258, MIR1260A, MIR142, MIR18B, MIR205HG, MIR2682, MIR3143, MIR3150A, MIR3150B, MIR323A, MIR3666, MIR3690, MIR374B, MIR421, MIR4262, MIR4303, MIR449A,
MIR4533, MIR487B, MIR758, MIR889, MIR9-1HG, MLN, MMD2, MMP2, MRGPRF, MSC, MSI1, MSRB3, MTCL3, MTNR1B, MUC12, MUC4, MUC6, MUCL3, MYCN, MYH11, MYMK, MYO1F, N4BP3, NAGS, NCMAP,
NEBL, NECAB1, NETO1, NEURL1, NFATC2, NIBAN1, NKAIN3, NKAPP1, NKX1-2, NLRC3, NMU, NMUR1, NOD2, NODAL, NOG, NOTO, NOTUM, NPHS1, NPHS2, NPM2, NPPC, NR2E1, NRXN1, NTSR1, NUP210P1,
OCA2, OCSTAMP, OLFM2, OPHN1, OR10A5, OR10A6, OR10S1, OR1M1, OR2W5, OR4D1, OR4K1, OR4K2, OR4N3P, OR51F2, OR51L1, OR52L1, OR6K3, OR8B8, ORM2, OSR2, OTOP1, OVOL2, P2RX2, PACSIN1, PALM3,
PALMD, PATE1, PAWR, PAX6-AS1, PCDH10, PCDH17, PCDH20, PCDH7, PCDH8, PCDHA6, PCOLCE2, PCP4L1, PDE6A, PDLIM1, PDPN, PDZRN4, PGGHG, PIM2, PIP, PLA2G3, PLA2G7, PLAGL1, PLAT, PLCE1, PLEKHA7,
PLEKHG1, PLLP, PLS3, PNMA3, PODN, POU2AF2, PPIC, PPP1R14C, PPP1R17, PPP1R1A, PPP1R3G, PRKCG, PROKR2, PROP1, PRR35, PRR5, PRR5-ARHGAP8, PRSS33, PRSS50, PRX, PSD3, PTGDR, PTGER1, PTPRU, PYY,
RAB3C, RAB6D, RAB9B, RADX, RAET1G, RANBP17, RAPGEF4, RASAL3, RASSF6, RBFOX1, RBPMS, RBPMS2, RGS22, RGS6, RHOV, RIMS2, RND3, RNF150, RNF207, ROCK1P1, ROPN1B, ROR1, RORA, RPP25, RPRML,
RPS6KA2, RSPO2, RSPO4, RTL4, RTL9, RTN4RL2, RTP1, RUBCNL, RXFP3, RYR3, SACK1B, SACK1C, SALL1, SALL2, SCGB1C1, SCGB1D4, SCN5A, SCRT1, SCUBE2, SDR42E1, SELENOV, SEMA3E, SEMG2, SERPINA10, SERPINA4,
SERTM1, SEZ6L2, SFRP5, SGCA, SGCZ, SHANK3, SHCBP1L, SHISA2, SHISA7, SHISAL1, SHISAL2A, SIAH3, SIDT1, SIGLEC10, SIGLEC8, SIGLEC9, SIX1, SIX2, SIX4, SKOR1, SLAMF8, SLC10A4, SLC12A7, SLC15A1, SLC16A10,
SLC16A5, SLC17A4, SLC18A3, SLC22A2, SLC22A3, SLC24A4, SLC27A2, SLC30A3, SLC34A1, SLC35F3, SLC36A2, SLC38A4, SLC47A1, SLC4A3, SLC52A1, SLC5A5, SLC66A1LP, SLC6A1, SLC6A11, SLC6A15, SLC6A20, SLC6A4, SLC8A3, SLCO2A1, SLPI,
SMO, SMS, SMTNL2, SNAI2, SNED1, SNTG1, SNX16, SNX31, SORCS1, SORCS3, SOX30, SOX7, SP7, SP9, SPATC1, SPHKAP, SPINK2, SPOCK3, SPON1, SRMS, SRRM3, SRY, SSUH2, ST8SIA2, ST8SIA3,
ST8SIA5, STAT4, STC2, STK32A, STXBP6, SULT2B1, SUSD1, SYN3, SYPL2, SYT1, SYT10, TACR3, TAFA2, TAMALIN, TAS2R60, TAT, TBC1D8B, TBL1Y, TBX5, TBXA2R, TEX36, TFAP2E, TGFB1, TGFBI, THBS2,
THBS4, THPO, TLCD3B, TMC6, TMCO4, TMCO5B, TMEM132C, TMEM176B, TMEM233, TMEM235, TMEM26, TMEM277P, TMEM31, TMEM35A, TMEM51, TMEM51-AS1, TMPRSS4, TNNI3, TOP2A, TOR4A, TOX3, TPM1, TRHDE, TRIM58, TRIM67,
TRMT9B, TRNP1, TRPC5, TSPOAP1, TUBB3, TUBB6, UBXN10, UGT1A4, UGT1A5, UGT8, UNC13A, UNC5D, VCF2, VEPH1, VPREB1, VSIG2, WDR86, WFDC10A, WFDC2, WNT2, WNT3, WT1-AS, WTIP, WWC1, XKR4,
XKRX, ZBP1, ZBTB7C, ZNF674

Set: H3K27me3_Brain Hippocampus Middle
